Gene list: HCFC1 (part 3 of 4)
Species: Homo sapiens
Database: Harmonizome dataset ENCODE Transcription Factor Targets
Description: host cell factor C1. This gene is a member of the host cell factor family and encodes a protein with five Kelch repeats, a fibronectin-like motif, and six HCF repeats, each of which contains a highly specific cleavage signal. This nuclear coactivator is proteolytically cleaved at one of the six possible sites, resulting in the creation of an N-terminal chain and the corresponding C-terminal chain. The final form of this protein consists of noncovalently bound N- and C-terminal chains. The protein is involved in control of the cell cycle and transcriptional regulation during herpes simplex virus infection. Alternatively spliced variants which encode different protein isoforms have been described; however, not all variants have been fully characterized. [provided by RefSeq, Jul 2008] (NCBI Entrez Gene Database, 3054)
Link: http://www.ncbi.nlm.nih.gov/gene/3054
Set type: transcription factor
Association: target gene-transcription factor associations by binding of transcription factor near transcription start site of gene
Measurement: transcription factor DNA-binding by ChIP-seq

Genes, continued:
LINC02908, LINGO1, LINS1, LIPC, LIPE, LIPH, LIPT1, LIPT2, LITAF, LIX1L, LKAAEAR1, LLGL1, LLGL2, LLPH, LMAN1, LMAN2, LMAN2L, LMBR1, LMBR1L, LMBRD1, LMBRD2, LMF1, LMF2, LMLN, LMNA,
LMNB1, LMNB2, LMNTD2, LMO1, LMO2, LMO4, LMO7, LMOD1, LMTK2, LMTK3, LNP1, LNPEP, LNPK, LNX1, LNX2, LOC100128076, LOC100128164, LOC100128398, LOC100129138, LOC100129316, LOC100129361, LOC100129518, LOC100129917, LOC100130093, LOC100130417,
LOC100130451, LOC100130691, LOC100130700, LOC100130849, LOC100130950, LOC100130987, LOC100131347, LOC100131496, LOC100131564, LOC100131655, LOC100131691, LOC100132111, LOC100132352, LOC100132356, LOC100132891, LOC100133091, LOC100133315, LOC100134368, LOC100134868, LOC100190940, LOC100192426, LOC100268168, LOC100270746, LOC100270804, LOC100272217,
LOC100287015, LOC100287042, LOC100287944, LOC100288069, LOC100288181, LOC100288842, LOC100288846, LOC100288974, LOC100289230, LOC100289361, LOC100289495, LOC100289511, LOC100289561, LOC100294362, LOC100379224, LOC100499194, LOC100499484, LOC100505478, LOC100505549, LOC100505622, LOC100505658, LOC100505666, LOC100505715, LOC100505767, LOC100506023,
LOC100506083, LOC100506178, LOC100506207, LOC100506368, LOC100506469, LOC100506474, LOC100506713, LOC100506746, LOC100506804, LOC100506844, LOC100507053, LOC100507194, LOC100507217, LOC100507250, LOC100507346, LOC100507373, LOC100507377, LOC100507424, LOC100507462, LOC100507501, LOC100507557, LOC100507564, LOC100507577, LOC100507600, LOC100507634,
LOC100630918, LOC100630923, LOC102288414, LOC113230, LOC143666, LOC145783, LOC148413, LOC148696, LOC148709, LOC150776, LOC151174, LOC153684, LOC154761, LOC155060, LOC157273, LOC220729, LOC256880, LOC257396, LOC283194, LOC283335, LOC283731, LOC283922, LOC284023, LOC284080, LOC284632,
LOC284648, LOC284837, LOC284865, LOC284950, LOC285074, LOC285626, LOC286059, LOC286190, LOC286367, LOC339807, LOC339874, LOC344967, LOC374443, LOC388553, LOC389247, LOC389705, LOC389765, LOC391322, LOC399815, LOC400548, LOC400655, LOC400927, LOC401052, LOC439994, LOC440028,
LOC440117, LOC440600, LOC440700, LOC441242, LOC441601, LOC554206, LOC63930, LOC642236, LOC642361, LOC642846, LOC642852, LOC643201, LOC643339, LOC643387, LOC643770, LOC644145, LOC644656, LOC644961, LOC645513, LOC646626, LOC646762, LOC646938, LOC647323, LOC648691, LOC648987,
LOC652276, LOC653486, LOC654342, LOC727710, LOC728024, LOC728175, LOC728323, LOC728613, LOC728730, LOC728739, LOC728743, LOC728752, LOC728819, LOC729506, LOC729609, LOC729911, LOC730101, LOC730668, LOC81691, LOC90246, LOC91450, LOC93622, LOH12CR2, LONP1, LONP2,
LONRF1, LONRF2, LONRF3, LOX, LOXL3, LOXL4, LPA, LPAR1, LPAR2, LPAR3, LPAR5, LPCAT1, LPCAT2, LPCAT3, LPCAT4, LPGAT1, LPIN1, LPIN2, LPIN3, LPL, LPP, LPXN, LRATD2, LRBA, LRCH1,
LRCH3, LRCH4, LRFN3, LRFN4, LRG1, LRGUK, LRIF1, LRIG1, LRIG2, LRIG3, LRMDA, LRP1, LRP10, LRP11, LRP12, LRP2, LRP3, LRP4, LRP5, LRP6, LRP8, LRPAP1, LRPPRC, LRR1, LRRC1,
LRRC10B, LRRC14, LRRC20, LRRC23, LRRC24, LRRC26, LRRC27, LRRC28, LRRC3, LRRC34, LRRC36, LRRC37A3, LRRC3B, LRRC3C, LRRC40, LRRC41, LRRC42, LRRC45, LRRC46, LRRC47, LRRC49, LRRC56, LRRC57, LRRC58, LRRC59,
LRRC61, LRRC71, LRRC73, LRRC75A, LRRC8A, LRRC8B, LRRC8C, LRRC8C-DT, LRRC8D, LRRC8E, LRRCC1, LRRFIP2, LRRIQ1, LRRIQ3, LRRK1, LRRN2, LRSAM1, LRTOMT, LRWD1, LSG1, LSM1, LSM10, LSM11, LSM12, LSM14A,
LSM14B, LSM2, LSM3, LSM4, LSM5, LSM6, LSM7, LSP1, LSR, LSS, LST1, LTA, LTA4H, LTAP1, LTB, LTBP1, LTBP2, LTBP3, LTBP4, LTBR, LTC4S, LTK, LTN1, LTO1, LTV1,
LUC7L, LUC7L2, LUC7L3, LURAP1, LUZP1, LUZP6, LXN, LY6D, LY6E, LY6E-DT, LY6K, LY75, LY86, LY9, LY96, LYAR, LYL1, LYN, LYPD3, LYPD5, LYPLA1, LYPLA2, LYPLAL1, LYRM1, LYRM2,
LYRM4, LYRM7, LYRM9, LYSMD1, LYSMD2, LYSMD3, LYSMD4, LYST, LZIC, LZTFL1, LZTR1, LZTS2, LZTS3, M6PR, MACC1, MACF1, MACIR, MACROD1, MACROD2, MACROH2A1, MACROH2A2, MAD1L1, MAD2L1, MAD2L1BP, MAD2L2,
MADCAM1, MADD, MAEA, MAF1, MAFA, MAFB, MAFF, MAFG, MAFG-AS1, MAFK, MAGEA1, MAGEA12, MAGEA8, MAGEB2, MAGEB3, MAGEC1, MAGEC2, MAGED1, MAGED2, MAGEF1, MAGEH1, MAGI1, MAGI3, MAGIX, MAGOH,
MAGOHB, MAGT1, MAIP1, MAK, MAK16, MALAT1, MALSU1, MALT1, MAML1, MAML2, MAML3, MAMSTR, MAN1A1, MAN1A2, MAN1B1, MAN1C1, MAN2A1, MAN2A2, MAN2B1, MAN2B2, MAN2C1, MANBA, MANBAL, MANEA, MANEAL,
MANF, MANSC1, MAOA, MAP10, MAP1A, MAP1B, MAP1LC3A, MAP1LC3B, MAP1LC3B2, MAP1LC3C, MAP1S, MAP2, MAP2K1, MAP2K2, MAP2K3, MAP2K4, MAP2K5, MAP2K6, MAP2K7, MAP3K1, MAP3K10, MAP3K11, MAP3K12, MAP3K13, MAP3K14,
MAP3K2, MAP3K21, MAP3K3, MAP3K4, MAP3K5, MAP3K6, MAP3K7, MAP3K8, MAP3K9, MAP4, MAP4K1, MAP4K2, MAP4K3, MAP4K4, MAP4K5, MAP6D1, MAP7, MAP7D1, MAPDA, MAPK1, MAPK11, MAPK12, MAPK14, MAPK15, MAPK1IP1L,
MAPK3, MAPK4, MAPK6, MAPK7, MAPK8, MAPK8IP1, MAPK8IP3, MAPK9, MAPKAP1, MAPKAPK2, MAPKAPK3, MAPKAPK5, MAPKAPK5-AS1, MAPKBP1, MAPRE1, MAPRE2, MAPRE3, MAPT, MARCHF11, MARCHF2, MARCHF3, MARCHF4, MARCHF5, MARCHF6, MARCHF7,
MARCHF8, MARCHF9, MARCKS, MARCKSL1, MARF1, MARK2, MARK3, MARK4, MARS1, MARS2, MARVELD1, MARVELD2, MAST1, MAST2, MAST3, MAST4, MASTL, MAT1A, MAT2A, MAT2B, MATCAP1, MATCAP2, MATN2, MATN3, MATN4,
MATR3, MAU2, MAVS, MAX, MAZ, MB21D2, MBD1, MBD2, MBD3, MBD4, MBD5, MBD6, MBIP, MBLAC1, MBLAC2, MBNL1, MBNL2, MBNL3, MBOAT1, MBOAT2, MBOAT7, MBP, MBTD1, MBTPS1, MBTPS2,
MC1R, MC3R, MC5R, MCAM, MCAT, MCCC1, MCCC2, MCEE, MCF2L2, MCFD2, MCIDAS, MCL1, MCM10, MCM2, MCM3, MCM3AP, MCM3AP-AS1, MCM4, MCM5, MCM6, MCM7, MCM8, MCM9, MCMBP, MCOLN1,
MCOLN2, MCOLN3, MCPH1, MCRIP1, MCRIP2, MCRS1, MCTP1, MCTS1, MCTS2, MCU, MCUB, MCUR1, MDC1, MDFIC, MDH1, MDH1B, MDH2, MDK, MDM2, MDM4, MDN1, MDP1, ME1, ME2, MEA1,
MEAF6, MECOM, MECP2, MECR, MED1, MED10, MED11, MED12, MED12L, MED13, MED13L, MED14, MED15, MED16, MED17, MED18, MED19, MED20, MED21, MED22, MED23, MED24, MED25, MED26, MED27,
MED28, MED29, MED30, MED31, MED4, MED6, MED7, MED8, MED9, MEF2A, MEF2B, MEF2D, MEGF11, MEGF8, MEGF9, MEI4, MEIG1, MEIOB, MEIS1, MEIS2, MELK, MELTF, MELTF-AS1, MEMO1, MEN1,
MEPCE, MEPE, MERTK, MESD, MESP1, MESP2, MEST, MET, METAP1, METAP1D, METAP2, METRN, METTL1, METTL13, METTL14, METTL15, METTL16, METTL17, METTL18, METTL21A, METTL22, METTL23, METTL25, METTL25B, METTL26,
METTL2A, METTL2B, METTL3, METTL4, METTL5, METTL6, METTL8, METTL9, MEX3A, MEX3B, MEX3C, MEX3D, MFAP1, MFAP3, MFAP3L, MFF, MFGE8, MFHAS1, MFN1, MFN2, MFNG, MFSD1, MFSD11, MFSD12, MFSD2A,
MFSD2B, MFSD6, MFSD6L, MFSD8, MGA, MGAT1, MGAT2, MGAT4B, MGAT5, MGAT5B, MGC12916, MGC16275, MGC72080, MGME1, MGMT, MGRN1, MGST1, MGST2, MGST3, MIA-RAB4B, MIA2, MIA3, MIAT, MIB1, MIB2,
MICAL1, MICAL2, MICAL3, MICALL1, MICALL2, MICOS10, MICOS10-NBL1, MICOS13, MICU1, MICU2, MICU3, MID1IP1, MIDEAS, MIDN, MIEF1, MIEF2, MIEN1, MIER1, MIER2, MIER3, MIF, MIF4GD, MIGA1, MIGA2, MIIP,
MIMS1, MIMS2, MINDY1, MINDY2, MINDY3, MINDY4, MINK1, MINPP1, MIOS, MIPEP, MIPOL1, MIR106A, MIR10A, MIR1181, MIR1199, MIR1204, MIR1205, MIR1207, MIR1208, MIR1224, MIR1236, MIR124-2, MIR1250, MIR1253, MIR126,
MIR1260B, MIR1281, MIR1282, MIR1284, MIR1292, MIR1306, MIR130A, MIR130B, MIR132, MIR138-1, MIR139, MIR141, MIR142, MIR143, MIR144, MIR145, MIR1469, MIR146B, MIR1470, MIR148A, MIR148B, MIR150, MIR153-1, MIR1538, MIR1539,
MIR17, MIR17HG, MIR181A2HG, MIR181C, MIR182, MIR187, MIR18A, MIR18B, MIR1908, MIR191, MIR1914, MIR1915, MIR1915HG, MIR193A, MIR195, MIR196A1, MIR196B, MIR19A, MIR19B1, MIR200C, MIR20A, MIR21, MIR210, MIR210HG, MIR2110,
MIR212, MIR219A1, MIR22, MIR223, MIR2276, MIR22HG, MIR23A, MIR24-2, MIR25, MIR26A1, MIR27A, MIR2861, MIR29A, MIR301B, MIR3065, MIR3124, MIR3128, MIR3143, MIR3147, MIR3153, MIR3155A, MIR3155B, MIR3158-1, MIR3158-2, MIR3175,
MIR3178, MIR3180-4, MIR3184, MIR3185, MIR3188, MIR3189, MIR3190, MIR3191, MIR3193, MIR3199-1, MIR3199-2, MIR320A, MIR320B1, MIR324, MIR330, MIR338, MIR33B, MIR345, MIR3610, MIR3613, MIR3614, MIR3615, MIR3618, MIR3621, MIR3646,
MIR3648-1, MIR3649, MIR3650, MIR3651, MIR3652, MIR3654, MIR3655, MIR3656, MIR365A, MIR3661, MIR3662, MIR3663, MIR3665, MIR3667HG, MIR3678, MIR3684, MIR3687-1, MIR371A, MIR371B, MIR372, MIR373, MIR375, MIR378D2, MIR3912, MIR3913-1,
MIR3913-2, MIR3917, MIR3925, MIR3928, MIR3935, MIR3936HG, MIR3939, MIR3944, MIR3960, MIR423, MIR425, MIR4253, MIR4257, MIR4258, MIR4301, MIR4309, MIR4322, MIR4323, MIR4420, MIR4426, MIR4434, MIR4435-1, MIR4435-2, MIR4441, MIR4442,
MIR4449, MIR4453, MIR4453HG, MIR4461, MIR4466, MIR4469, MIR4470, MIR4471, MIR4472-2, MIR4479, MIR4482, MIR4488, MIR4492, MIR449C, MIR4505, MIR4513, MIR4514, MIR4515, MIR4519, MIR451A, MIR451B, MIR4521, MIR4522, MIR4523, MIR4530,
MIR4531, MIR4536-1, MIR4638, MIR4645, MIR4646, MIR4647, MIR4649, MIR4650-1, MIR4650-2, MIR4651, MIR4658, MIR4664, MIR4665, MIR4666A, MIR4672, MIR4674, MIR4678, MIR4683, MIR4687, MIR4690, MIR4695, MIR4706, MIR4707, MIR4710, MIR4716,
MIR4724, MIR4726, MIR4727, MIR4729, MIR4732, MIR4733, MIR4734, MIR4736, MIR4738, MIR4740, MIR4741, MIR4751, MIR4754, MIR4757, MIR4761, MIR4767, MIR4779, MIR4781, MIR4784, MIR4792, MIR4795, MIR484, MIR497, MIR497HG, MIR504,
MIR5100, MIR564, MIR570, MIR574, MIR589, MIR611, MIR613, MIR614, MIR615, MIR632, MIR636, MIR638, MIR639, MIR641, MIR647, MIR648, MIR658, MIR659, MIR661, MIR663A, MIR663B, MIR7-3, MIR7-3HG, MIR718, MIR759,
MIR760, MIR762, MIR769, MIR770, MIR874, MIR9-1, MIR9-2, MIR9-3, MIR92B, MIR933, MIR935, MIR937, MIR942, MIR99B, MIRLET7BHG, MIRLET7E, MIRLET7I, MIS12, MIS18A, MIS18BP1, MISO1, MITD1, MITF, MIX23, MKI67,
MKKS, MKLN1, MKNK1, MKNK2, MKRN1, MKRN2, MKRN3, MKS1, MLC1, MLEC, MLF1, MLF2, MLH1, MLH3, MLKL, MLLT1, MLLT10, MLLT11, MLLT3, MLLT6, MLST8, MLX, MLXIP, MLXIPL, MLYCD,
MMAA, MMAB, MMACHC, MMADHC, MMD, MME, MMEL1, MMGT1, MMP11, MMP14, MMP15, MMP17, MMP19, MMP24, MMRN2, MMS19, MMS22L, MMUT, MNAT1, MND1, MNDA, MNMIP1, MNS1, MNT, MNX1,
MOAP1, MOB1A, MOB1B, MOB2, MOB3A, MOB3B, MOB3C, MOB4, MOCOS, MOCS1, MOCS2, MOCS3, MOGS, MOK, MON1A, MON1B, MON2, MORC2, MORC3, MORC4, MORF4L1, MORF4L2, MORN1, MORN2, MORN4,
MORN5, MOSMO, MOSPD1, MOSPD2, MOSPD3, MOV10, MPC1, MPC2, MPDU1, MPG, MPHOSPH10, MPHOSPH6, MPHOSPH8, MPHOSPH9, MPI, MPLKIP, MPND, MPP1, MPP2, MPP3, MPP7, MPPE1, MPPED2, MPRIP, MPST,
MPV17, MPV17L2, MPZ, MPZL1, MPZL3, MR1, MRAP2, MRAS, MRC2, MRE11, MREG, MRFAP1, MRFAP1L1, MRGBP, MRGPRE, MRGPRG, MRGPRG-AS1, MRI1, MRM1, MRM2, MRM3, MRNIP, MROH1, MROH6, MROH8,
MRPL1, MRPL10, MRPL11, MRPL12, MRPL13, MRPL14, MRPL15, MRPL16, MRPL17, MRPL18, MRPL19, MRPL2, MRPL20, MRPL21, MRPL22, MRPL23, MRPL23-AS1, MRPL24, MRPL27, MRPL28, MRPL3, MRPL30, MRPL32, MRPL33, MRPL34,
MRPL35, MRPL36, MRPL37, MRPL38, MRPL39, MRPL4, MRPL40, MRPL41, MRPL42, MRPL43, MRPL44, MRPL45, MRPL45P2, MRPL46, MRPL47, MRPL48, MRPL49, MRPL50, MRPL51, MRPL52, MRPL53, MRPL54, MRPL55, MRPL57, MRPL58,
MRPL9, MRPS10, MRPS11, MRPS12, MRPS14, MRPS15, MRPS16, MRPS17, MRPS18A, MRPS18B, MRPS18C, MRPS2, MRPS21, MRPS22, MRPS23, MRPS24, MRPS25, MRPS26, MRPS27, MRPS28, MRPS30, MRPS31, MRPS33, MRPS34, MRPS35,
MRPS5, MRPS6, MRPS7, MRPS9, MRRF, MRS2, MRTFA, MRTFB, MRTO4, MS4A1, MS4A13, MSANTD2, MSANTD3, MSANTD4, MSC, MSH2, MSH3, MSH4, MSH5, MSH6, MSI2, MSL1, MSL2, MSL3, MSL3B,
MSMO1, MSN, MSRA, MSRB1, MSRB2, MSRB3, MST1, MST1P2, MST1R, MSTO1, MSTO2P, MSX1, MT1F, MT1X, MT2A, MTA1, MTA2, MTA3, MTAP, MTARC2, MTBP, MTCH1, MTCH2, MTCL1, MTCP1,
MTDH, MTERF1, MTERF2, MTERF3, MTERF4, MTF1, MTF2, MTFMT, MTFP1, MTFR1, MTFR1L, MTFR2, MTG1, MTG2, MTHFD1, MTHFD1L, MTHFD2, MTHFD2L, MTHFR, MTHFS, MTHFSD, MTIF2, MTIF3, MTM1, MTMR1,
MTMR10, MTMR12, MTMR14, MTMR2, MTMR3, MTMR4, MTMR6, MTMR8, MTMR9, MTMR9LP, MTNAP1, MTO1, MTOR, MTPAP, MTPN, MTR, MTRES1, MTREX, MTRF1, MTRF1L, MTRFR, MTRR, MTSS1, MTSS2, MTTP,
MTURN, MTUS1, MTX1, MTX2, MTX3, MUC1, MUC2, MUC20, MUCL3, MUL1, MUM1, MUS81, MUTYH, MVB12A, MVB12B, MVD, MVK, MVP, MX1, MXD1, MXD3, MXD4, MXI1, MXRA8, MYADM,
MYB, MYBBP1A, MYBL1, MYBL2, MYBPC2, MYBPHL, MYC, MYCBP, MYCBP2, MYCBPAP, MYCL, MYCN, MYCNOS, MYD88, MYDGF, MYEOV, MYG1, MYH10, MYH16, MYH7B, MYH9, MYL12A, MYL12B, MYL4, MYL6,
MYL6B, MYL9, MYLIP, MYLK-AS1, MYLK3, MYNN, MYO10, MYO15B, MYO18A, MYO18B, MYO19, MYO1B, MYO1C, MYO1D, MYO1E, MYO1F, MYO1G, MYO1H, MYO5A, MYO5C, MYO6, MYO7A, MYO9A, MYO9B, MYOG,
MYOM3, MYORG, MYPOP, MYRF, MYRIP, MYSM1, MZB1, MZF1, MZT1, MZT2A, MZT2B, N4BP1, N4BP2, N4BP2L1, N4BP2L2, N4BP3, NAA10, NAA11, NAA15, NAA16, NAA20, NAA25, NAA30, NAA35, NAA38,
NAA40, NAA50, NAA60, NAA80, NAAA, NAB1, NAB2, NABP1, NABP2, NACA, NACAD, NACC1, NACC2, NADK, NADK2, NADSYN1, NAE1, NAF1, NAGA, NAGK, NAGLU, NAGPA, NAIF1, NAIP, NALCN,
NALF1, NAMPT, NANOS1, NANP, NANS, NAP1L1, NAP1L2, NAP1L4, NAP1L5, NAPA, NAPB, NAPEPLD, NAPG, NAPRT, NAPSA, NARF, NARS1, NARS2, NASP, NAT10, NAT14, NAT2, NAT8, NAT9, NATD1,
NAV1, NAXD, NAXE, NBAS, NBEA, NBEAL1, NBEAL2, NBL1, NBN, NBPF1, NBPF15, NBR1, NBR2, NCAM1, NCAM2, NCAPD2, NCAPD3, NCAPG, NCAPG2, NCAPH, NCAPH2, NCBP1, NCBP2, NCBP3, NCDN,
NCEH1, NCF2, NCF4, NCK1, NCK2, NCKAP1, NCKAP1L, NCKAP5L, NCKIPSD, NCLN, NCOA1, NCOA2, NCOA3, NCOA4, NCOA5, NCOA6, NCOA7, NCOR1, NCOR2, NCR1, NCR3LG1, NCS1, NCSTN, NDC1, NDC80,
NDE1, NDEL1, NDFIP1, NDFIP2, NDOR1, NDRG1, NDRG2, NDRG3, NDST1, NDST2, NDUFA1, NDUFA10, NDUFA11, NDUFA12, NDUFA13, NDUFA2, NDUFA3, NDUFA5, NDUFA6, NDUFA7, NDUFA8, NDUFA9, NDUFAB1, NDUFAF1, NDUFAF2,
NDUFAF3, NDUFAF4, NDUFAF5, NDUFAF6, NDUFAF7, NDUFAF8, NDUFB1, NDUFB10, NDUFB11, NDUFB2, NDUFB3, NDUFB4, NDUFB5, NDUFB6, NDUFB7, NDUFB8, NDUFB9, NDUFC1, NDUFC2, NDUFC2-KCTD14, NDUFS1, NDUFS2, NDUFS3, NDUFS4, NDUFS5,
NDUFS6, NDUFS7, NDUFS8, NDUFV1, NDUFV2, NDUFV3, NEAT1, NEBL, NECAB2, NECAB3, NECAP1, NECAP2, NECTIN1, NECTIN2, NECTIN3, NEDD1, NEDD4, NEDD4L, NEDD8, NEDD8-MDP1, NEDD9, NEFH, NEFM, NEIL1, NEIL2,
NEIL3, NEK1, NEK10, NEK11, NEK2, NEK3, NEK4, NEK5, NEK6, NEK7, NEK8, NEK9, NELFA, NELFB, NELFCD, NELFE, NEMF, NENF, NEO1, NES, NET1, NETO2, NEU1, NEU3, NEURL1,
NEURL1B, NEURL2, NEURL3, NEURL4, NEUROG1, NEUROG2, NEXMIF, NF1, NF2, NFASC, NFAT5, NFATC1, NFATC2, NFATC2IP, NFATC3, NFATC4, NFE2, NFE2L1, NFE2L2, NFE2L3, NFIA, NFIB, NFIC, NFIL3, NFIX,
NFKB1, NFKB2, NFKBIA, NFKBIB, NFKBID, NFKBIE, NFKBIL1, NFKBIZ, NFRKB, NFS1, NFU1, NFX1, NFXL1, NFYA, NFYB, NFYC, NGDN, NGFR, NGLY1, NGRN, NHEJ1, NHERF1, NHLH1, NHLRC1, NHLRC2,
NHLRC3, NHLRC4, NHP2, NHS, NHSL1-AS1, NHSL3, NIBAN1, NICN1, NICOL1, NID2, NIF3L1, NIFK, NIN, NINJ1, NINL, NIP7, NIPA1, NIPA2, NIPAL1, NIPAL3, NIPBL, NIPSNAP1, NIPSNAP2, NIPSNAP3A, NIPSNAP3B,
NISCH, NIT1, NIT2, NKAIN2, NKAIN3, NKAP, NKAPD1, NKAPL, NKAPP1, NKD1, NKIRAS1, NKIRAS2, NKRF, NKTR, NKX2-1, NKX3-2, NLE1, NLGN3, NLK, NLN, NLRX1, NMBR, NMD3, NME1, NME1-NME2,
NME2, NME3, NME4, NME5, NME6, NME7, NME9, NMI, NMNAT1, NMNAT3, NMRAL1, NMRK1, NMT1, NMT2, NMU, NMUR1, NNMT, NNT, NOA1, NOB1, NOC2L, NOC3L, NOC4L, NOCT, NOD1,
NOD2, NOG, NOL10, NOL11, NOL12, NOL3, NOL4, NOL4L, NOL6, NOL7, NOL8, NOL9, NOLC1, NOM1, NOMO1, NOMO2, NOMO3, NONO, NOP10, NOP14, NOP14-AS1, NOP16, NOP2, NOP53, NOP56,
NOP58, NOP9, NOPCHAP1, NOS1AP, NOS3, NOSIP, NOTCH1, NOTCH2, NOTCH2NLA, NOTUM, NOX4, NOXA1, NOXO1, NPAS4, NPAT, NPC1, NPC1L1, NPC2, NPDC1, NPEPL1, NPEPPS, NPFF, NPHP1, NPHP3, NPHP3-ACAD11,
NPHP3-AS1, NPHP4, NPL, NPLOC4, NPM1, NPM3, NPNT, NPPA-AS1, NPPB, NPPC, NPR2, NPRL2, NPRL3, NPTN, NPTX1, NPTX2, NPTXR, NPY1R, NQO1, NQO2, NR0B2, NR1D1, NR1D2, NR1H2, NR1H3,
NR2C1, NR2C2, NR2C2AP, NR2F2, NR2F6, NR3C2, NR4A1, NR4A2, NR4A3, NR6A1, NRARP, NRAS, NRBF2, NRBP1, NRBP2, NRCAM, NRDC, NRDE2, NREP, NRF1, NRG2, NRG3, NRIP1, NRIP2, NRIP3,
NRM, NRN1, NRP2, NRROS, NRSN1, NRSN2, NRXN2, NSA2, NSD1, NSDHL, NSF, NSFL1C, NSG2, NSL1, NSMAF, NSMCE1, NSMCE2, NSMCE3, NSMCE4A, NSMF, NSRP1, NSUN2, NSUN3, NSUN4, NSUN5,
NSUN6, NT5C, NT5C2, NT5C3A, NT5C3B, NT5DC1, NT5DC2, NT5DC3, NT5E, NT5M, NTAN1, NTHL1, NTMT1, NTPCR, NTRK1, NTRK3, NUAK1, NUAK2, NUB1, NUBP1, NUBP2, NUBPL, NUCB1, NUCB2, NUCKS1,
NUCLEOLIN, NUDC, NUDCD1, NUDCD2, NUDCD3, NUDT1, NUDT12, NUDT13, NUDT14, NUDT15, NUDT16, NUDT16L1, NUDT16L2P, NUDT17, NUDT18, NUDT19, NUDT2, NUDT21, NUDT22, NUDT3, NUDT4, NUDT4B, NUDT5, NUDT6, NUDT7,
NUDT8, NUDT9, NUF2, NUFIP1, NUFIP2, NUMA1, NUMB, NUMBL, NUP107, NUP133, NUP153, NUP155, NUP160, NUP188, NUP205, NUP210, NUP214, NUP35, NUP37, NUP42, NUP43, NUP50, NUP54, NUP58, NUP62,
NUP62CL, NUP85, NUP88, NUP93, NUP98, NUPR2, NUS1, NUSAP1, NUTF2, NVL, NXF1, NXF2, NXN, NXPE3, NXPH1, NXPH3, NXPH4, NXT1, NXT2, NYAP1, NYNRIN, OAF, OARD1, OAS3, OAT,
OAZ1, OAZ2, OAZ3, OBI1, OBSL1, OC90, OCA2, OCEL1, OCIAD1, OCIAD2, OCLN, OCRL, ODAD1, ODAD3, ODC1, ODF2, ODF2L, ODR4, OFD1, OGA, OGDH, OGDHL, OGFOD1, OGFOD2, OGFOD3,
OGFR, OGFRL1, OGG1, OGT, OIP5, OIP5-AS1, OLA1, OLFM2, OLFML2A, OLFML2B, OLFML3, OLIG1, OLMALINC, OMA1, OMP, ONECUT2, OPA1, OPA3, OPHN1, OPLAH, OPN3, OPRL1, OPTN, OR1A1, OR2A12,
OR2L13, OR2Z1, OR51B5, OR52A1, OR52A5, OR8G2P, ORAI1, ORAI2, ORAI3, ORC1, ORC2, ORC3, ORC4, ORC5, ORC6, ORMDL1, ORMDL2, ORMDL3, OS9, OSBP, OSBPL10, OSBPL11, OSBPL1A, OSBPL2, OSBPL3,
OSBPL5, OSBPL6, OSBPL7, OSBPL8, OSBPL9, OSCAR, OSCP1, OSER1, OSGEP, OSGEPL1, OSGIN1, OSGIN2, OSM, OSMR, OSR2, OST4, OSTC, OSTCP1, OSTF1, OSTM1, OTOP2, OTUB1, OTUB2, OTUD1, OTUD3,
OTUD4, OTUD5, OTUD6B, OTUD7A, OTUD7B, OTULIN, OTULINL, OTX1, OVCA2, OXA1L, OXCT1, OXGR1, OXLD1, OXNAD1, OXR1, OXSM, OXSR1, OXTR, P2RX1, P2RX3, P2RX4, P2RX5, P2RX6, P2RX6P, P2RX7,
P2RY1, P3H1, P3H3, P3H4, P4HA1, P4HA2, P4HB, P4HTM, PA2G4, PA2G4P4, PAAF1, PABIR1, PABIR2, PABIR3, PABPC1, PABPC1L, PABPC4, PABPC4L, PABPN1, PACRG, PACRGL, PACS1, PACS2, PACSIN1, PACSIN2,
PAF1, PAFAH1B1, PAFAH1B2, PAFAH1B3, PAFAH2, PAGE1, PAGR1, PAICS, PAIP1, PAIP2, PAIP2B, PAK1, PAK1IP1, PAK2, PAK4, PAK6, PALB2, PALD1, PALM, PALM3, PALMD, PALS1, PALS2, PAM, PAM16,
PAN2, PAN3, PAN3-AS1, PANK1, PANK2, PANK3, PANK4, PANX1, PANX2, PAOX, PAPOLA, PAPOLG, PAPSS1, PAPSS2, PAQR3, PAQR4, PAQR6, PAQR8, PAQR9, PARD3, PARD3B, PARD6A, PARD6B, PARD6G, PARG,
PARK7, PARL, PARM1, PARN, PARP1, PARP10, PARP11, PARP12, PARP14, PARP16, PARP2, PARP3, PARP4, PARP6, PARP9, PARPBP, PARS2, PARVA, PARVG, PASD1, PASK, PATL1, PATZ1, PAWR, PAX6,
PAX6-AS1, PAX9, PAXBP1, PAXBP1-AS1, PAXIP1, PAXX, PBDC1, PBK, PBLD, PBRM1, PBX2, PBX3, PBX4, PBXIP1, PC, PCBD1, PCBD2, PCBP1, PCBP1-AS1, PCBP2, PCBP3, PCBP4, PCCA, PCCB, PCDH1,
PCDH12, PCDH9, PCDHGA12, PCDHGA2, PCDHGB3, PCDHGB7, PCED1A, PCED1B, PCF11, PCGF1, PCGF2, PCGF3, PCGF5, PCGF6, PCID2, PCIF1, PCK1, PCK2, PCLAF, PCLO, PCM1, PCMT1, PCMTD1, PCMTD2, PCNA,
PCNA-AS1, PCNP, PCNT, PCNX1, PCNX2, PCNX3, PCNX4, PCOLCE, PCOLCE2, PCOTH, PCSK1, PCSK4, PCSK5, PCSK6, PCSK7, PCSK9, PCTP, PCYOX1, PCYOX1L, PCYT1A, PCYT2, PDAP1, PDCD1, PDCD10, PDCD11,
PDCD2, PDCD2L, PDCD4, PDCD5, PDCD6, PDCD6IP, PDCD7, PDCL, PDCL3, PDE12, PDE3B, PDE4A, PDE4DIP, PDE5A, PDE6D, PDE7A, PDE8A, PDF, PDGFA, PDGFRA, PDHA1, PDHB, PDHX, PDIA3, PDIA4,
PDIA5, PDIA6, PDIK1L, PDK1, PDK2, PDK3, PDLIM1, PDLIM4, PDLIM5, PDLIM7, PDP1, PDP2, PDPK1, PDPR, PDRG1, PDS5A, PDS5B, PDSS1, PDSS2, PDXDC1, PDXDC2P-NPIPB14P, PDXK, PDXP, PDZD11, PDZD7,
PDZD8, PDZD9, PEA15, PEAK1, PEAK3, PEAR1, PEBP1, PECAM1, PECR, PEF1, PEG10, PELI1, PELI2, PELI3, PELO, PELP1, PEMT, PENK, PEPD, PER1, PER2, PER3, PERP, PES1, PET100,
PET117, PEX1, PEX10, PEX11A, PEX11B, PEX11G, PEX12, PEX13, PEX14, PEX16, PEX19, PEX2, PEX26, PEX3, PEX39, PEX5, PEX6, PEX7, PFAS, PFDN1, PFDN2, PFDN4, PFDN5, PFDN6, PFKFB1,
PFKFB2, PFKFB3, PFKFB4, PFKL, PFKM, PFKP, PFN1, PFN2, PFN4, PGAM1, PGAM5, PGAP1, PGAP2, PGAP3, PGBD1, PGBD2, PGBD4, PGCKA1, PGD, PGGHG, PGGT1B, PGK1, PGLS, PGLYRP1, PGLYRP2,
PGM1, PGM2, PGM2L1, PGM3, PGP, PGPEP1, PGR, PGRMC1, PGRMC2, PGS1, PHACTR4, PHAF1, PHAX, PHB1, PHB2, PHC1, PHC3, PHETA1, PHF1, PHF10, PHF11, PHF12, PHF13, PHF14, PHF19,
PHF2, PHF20, PHF20L1, PHF21A, PHF21B, PHF23, PHF5A, PHF6, PHF7, PHF8, PHGDH, PHIP, PHKA1, PHKA2, PHKB, PHKG1, PHKG2, PHLDA1, PHLDA2, PHLDA3, PHLDB1, PHLDB3, PHLPP1, PHLPP2, PHOSPHO1,
PHOSPHO2, PHOSPHO2-KLHL23, PHPT1, PHRF1, PHTF1, PHTF2, PHYH, PHYHIP, PHYHIPL, PHYKPL, PI4K2A, PI4K2B, PI4KA, PI4KB, PIAS1, PIAS2, PIAS3, PIAS4, PIBF1, PICALM, PICK1, PIDD1, PIERCE1, PIERCE2, PIEZO1,
PIF1, PIGA, PIGB, PIGC, PIGF, PIGG, PIGH, PIGK, PIGL, PIGM, PIGN, PIGO, PIGP, PIGQ, PIGS, PIGT, PIGU, PIGV, PIGW, PIGX, PIGY, PIGZ, PIH1D1, PIH1D2, PIK3AP1,
PIK3C2A, PIK3C2B, PIK3C3, PIK3CA, PIK3CB, PIK3CD, PIK3CG, PIK3IP1, PIK3R1, PIK3R2, PIK3R3, PIK3R4, PIK3R5, PIK3R6, PIKFYVE, PILRB, PIM1, PIM2, PIM3, PIMREG, PIN1, PIN4, PINK1, PINLYP, PINX1,
PIP4K2A, PIP4K2B, PIP4K2C, PIP5K1A, PIP5K1B, PIP5K1C, PIP5KL1, PIPOX, PIR, PISD, PITHD1, PITPNA, PITPNB, PITPNC1, PITPNM1, PITRM1, PITX1, PITX3, PIWIL4, PJA1, PJA2, PJVK, PKD1, PKD2, PKD2L2,
PKIB, PKIG, PKLR, PKM, PKMYT1, PKN1, PKN2, PKN3, PKNOX1, PKP2, PKP3, PKP4, PLA2G12A, PLA2G15, PLA2G4C, PLA2G4F, PLA2G5, PLA2G6, PLAA, PLAAT3, PLAG1, PLAGL1, PLAGL2, PLAU, PLAUR,
PLBD1, PLBD2, PLCB1, PLCB2, PLCB3, PLCD3, PLCG1, PLCG2, PLCL1, PLCXD2, PLD1, PLD2, PLD3, PLD4, PLD6, PLEC, PLEK2, PLEKHA1, PLEKHA2, PLEKHA3, PLEKHA4, PLEKHA5, PLEKHA8, PLEKHA8P1, PLEKHB1,
PLEKHB2, PLEKHF1, PLEKHF2, PLEKHG2, PLEKHG3, PLEKHG4, PLEKHG5, PLEKHH1, PLEKHH2, PLEKHH3, PLEKHJ1, PLEKHM1, PLEKHM1P1, PLEKHM2, PLEKHM3, PLEKHN1, PLEKHO2, PLGRKT, PLIN2, PLIN3, PLIN5, PLK1, PLK2, PLK3, PLK4
